positive regulation of neuron migration
Rattus norvegicus, Gene Ontology annotations

Any process that activates or increases the frequency, rate or extent of neuron migration.

Identifier: GO:2001224
Synonyms: positive regulation of neuron chemotaxis; positive regulation of neuronal migration
Parent terms: is a positive regulation of cell migration; is a regulation of neuron migration
Regulates: positively regulates neuron migration
Child terms with annotated genes: positive regulation of motor neuron migration (1)
Aspect: biological process
Evidence codes: IBA biological aspect of ancestor; IEA electronic annotation; IGI genetic interaction; IMP mutant phenotype; ISO sequence orthology; ISS sequence or structural similarity

Genes annotated directly (22):
- Arhgap32 (Rho GTPase activating protein 32): involved in, IMP PMID:23226367
- Arhgef2 (Rho/Rac guanine nucleotide exchange factor 2): involved in, ISS; ISO
- Dab2ip (DAB2 interacting protein): involved in, ISS; ISO
- Fbxo31 (F-box protein 31): involved in, IMP PMID:23469015
- Flna (filamin A): involved in, IMP PMID:22076441
- Il1r1 (interleukin 1 receptor type 1): involved in, IMP PMID:24950657
- Kif20b (kinesin family member 20B): involved in, IEA; ISO
- Mapk8 (mitogen-activated protein kinase 8): involved in, IMP PMID:24388750
- Mapk8ip3 (mitogen-activated protein kinase 8 interacting protein 3): involved in, ISO
- Mdk (midkine): involved in, ISS; IEA; ISO
- Nipbl (NIPBL, cohesin loading factor): involved in, IEA; ISO
- Nsmf (NMDA receptor synaptonuclear signaling and neuronal migration factor): involved in, ISS; IBA; ISO
- Pax6 (paired box 6): involved in, IGI with RGD:11059 PMID:11688562
- Plaa (phospholipase A2, activating protein): involved in, ISS; IBA; IEA; ISO
- Ptprz1 (protein tyrosine phosphatase, receptor type Z1): involved in, IMP PMID:9660874
- Rapgef2 (Rap guanine nucleotide exchange factor 2): involved in, ISS; ISO
- Sema3a (semaphorin 3A): involved in, ISO
- Sema6a (semaphorin 6A): involved in, ISO
- Shtn1 (shootin 1): involved in, ISS; IBA; ISO
- Tbc1d24 (TBC1 domain family, member 24): involved in, IMP PMID:24469796
- Wdr62 (WD repeat domain 62): involved in, IMP PMID:24388750
- Zfp609 (zinc finger protein 609): involved in, IEA; ISO

Further genes annotated to more specific terms (1):
Reln
